Organism: Homo sapiens
Source: Enrichr
Each entry lists genes associated with a disease.

Chronic mountain sickness: EGLN1, EPAS1, EPO, DOK7, ANP32D, QRSL1, SENP1
Chronic myocarditis: IFNA13, IFNA1, HMOX1, SPP1, TLR3
Chronic nasopharyngitis: RASSF1, DYNLL1, DLC1, CADM1, DLEC1, LTF
Chronic neutropenia: CSF3R, G6PC3, CSF3, CXCR4, GATA2, CAMP
Chronic noninfectious lymphadenopathy: MINPP1, ABCA1, FOXE1, CASP10, FAS, FASLG, HABP2
Chronic osteomyelitis: TERT, STMN1, ZBTB46, ACYP2, TLR4, MYNN
Chronic pelvic pain of female: IL7, IL10, IL6, TNF, ATN1, CLCN3, PIK3CG
Chronic periaortitis: CRP, TRIM63, TNF, HLA-B, CCR5, TLR4, VEGFA, HLA-DRB1
Chronic respiratory failure: MGAM, SI, MT-CO1, PTGS1, PHOX2B
Chronic rhinosinusitis with nasal polyps: IL5, MYDGF, IL25, TIPE2, MUC4, PDCD1, NR3C1
Chronic stable plaque psoriasis: EPHX1, GSTM1, UGT1A1, CYP1A1, CYP1B1
Chronic synovitis: IL1A, IL1B, IL10, CDH11, ANG, PGF
Chronic tonsillitis: AICDA, ISG20, IL2RA, IFNG, FDCSP, IGHA1, IL7R
Chronic ulcerative stomatitis: UVRAG, RPE65, TP53, CKAP4, TP63
Chylomicron retention disease: SAR1A, SAR1B, APOA1, PITPNA, IQGAP1, APOB
Cicatrization: ECM1, CYP26C1, ADAMTS2, COL7A1, MFN2, CHST14, IKBKG, PPOX
Cigarette-paper scars: COL1A1, COL3A1, COL5A2, COL5A1, SLC39A13
Circadian Rhythm Disorders: PER2, HTR7, SGO1, PPARG, AHR, CLOCK
Circling behavior: GRXCR1, DDC, MYO15A, CLRN1, MYO7A, MCOLN3
Classic Maple Syrup Urine Disease: BCKDHB, BCKDHA, DBT, PPM1K, BCAT2
Classic medulloblastoma: EFS, SHH, PARP1, OTX1, OTX2
Clastothrix: SPINK5, SKIC3, ERCC2, KRT25, MPLKIP, ASL, SKIC2
Claudication (finding): COL2A1, COX8A, F8, HIF1A, VEGFA, HLA-DRB1, RBM45
Cleft Soft Palate: SATB2, UBB, PLOD2, GRHL3, SNRPB, TGFBR2
Cleft lip or lips: CDON, SHH, CHD7, NSMF, TGFA, EIF2S3, SMG9, WNT4
Cleft lip, isolated: NAT2, ADH1C, FOXE1, SUMO1, NUCLEOLIN, IRF6, GSTT1, FGF12
Cleft palate and bilateral cleft lip: YAP1, CTNND1, CDH1, NECTIN1, PTCH1, GLI2, PHF8
Clinically Isolated Syndrome, CNS Demyelinating: MAT1A, MOG, PMP22, IGF1, MBP, SIRT1, TP53, QKI
Clinodactyly of the 5th toe: WWOX, ALG3, DLEC1, KCNJ2, RNF6, TGFBR2
Cloverleaf cranium shape: RAB23, POR, FGFR1, MEGF8, FGFR3, FGFR2
Cloverleaf skull: RAB23, POR, FGFR1, ERF, MEGF8, FGFR3, FGFR2
Coagulation factor deficiency syndrome: LMAN1, COX8A, F8, MCFD2, SEC23B, VKORC1, GGCX, ABCC6
Cocaine withdrawal: HSP90AA1, C20orf181, AVP, NR3C2, NR3C1
Cochlear malformation: KCNJ10, EYA1, COL4A6, FOXI1, SLC26A4
Cohen syndrome: ACD, BBS1, VPS13B, GPC3, LYST, VEGFA
Cold intolerance: LPIN1, PPARA, IRF4, TRPA1, UCP1, TRPV1
Colitis, Microscopic: IL22, MAGI1, PTEN, IL17D, SLC6A4
Collagen-vascular disease: PCNA, CCL5, ENO1, HLA-A, TNF, SERPINH1, VEGFA, HLA-DRB1
Collagenopathy, type 2 alpha 1: ACAN, MMP13, COL27A1, MIR455, PRSS2, MMP9, MATN3
Collagenous Sprue: FCGR2A, FCGR2B, MMP1, MMP3, HFE, FCGR2C

Collection: DisGeNET
